Regulatory T(Treg) cell, Eye
Homo sapiens, CellMarker 2.0

Cell Ontology: CL:0000815
Papers: Intraocular dendritic cells characterize HLA-B27-associated acute anterior uveitis. eLife 2021 (PMID 34783307)
Tissue: Eye
Condition: normal

Marker genes (2):
- FOXP3 (forkhead box P3): experiment (PMID 34783307)
- IL2RA (interleukin 2 receptor subunit alpha): experiment (PMID 34783307)
